Organism: Mus musculus
Source: Enrichr library Allen Brain Atlas
Set type: genes expressed above or below the brain average in a brain structure
Resource: http://www.brain-map.org/

Up-regulated or higher (301):
Abhd13, Acbd7, Actl9, Adamdec1, Adamts19, Adarb1, Adgrf5, Adra2b, Agfg1, Agxt2, Aknad1, Amotl1, Amtn, Angptl2, Ankrd34c, Arl5b, Arsj, Atxn7l2, B4galt4, Bcl7a, Bok, Brpf1, Btbd16, Bzw1, C11ORF94,
C16ORF96, C19ORF18, C19ORF38, C1ql2, Cachd1, Cacna1c, Cacna1g, Cacnb2, Carmil1, Cbfb, Ccbe1, Ccdc136, Ccdc28b, Ccdc85a, Cdc23, Cdh19, Cel, Chdh, Chfr, Chml, Chrna4, Ciita, Clcnkb, Clmn, Clvs2,
Cnksr3, Cnot10, Crlf1, Cry1, Ctnnd1, Cxcl5, CYP2C9, Cyp7b1, Dcakd, Ddx41, Dgat2, Dgka, Dgki, Cit, Dhx32, Dhx33, Dhx35, Dpf3, Dpy19l2, Drd3, Dsp, Ehd1, Emg1, Hlf, Epha1,
Epha2, Epha7, Epha8, Erbin, Ero1b, Ezh1, F2rl2, Fabp1, Fabp4, Fam110b, Fam163b, Fbxo24, Fnip2, Foxh1, Fyco1, Fyn, Fzd1, Fzd5, Gabra4, Gabrd, Galnt17, Rgs16, Gdpd4, Gjc1, Glrx2,
Gngt2, Gpr12, Gpr151, Gpr4, Grid2ip, Grm1, Gss, Gtsf1, Hdac1, Hes3, Htr4, Ift57, Il10, Il1rap, Inpp5a, Ippk, Irag1, Irak1bp1, Kcnc2, Kcnj9, KIAA0100, Kif26b, Klhl22, Klhl32, Kmt5a,
Kntc1, Laptm5, Lct, Lef1, LHFP, Lhfpl2, Lrrtm1, Lrrtm4, Lrtm2, Ly6d, Lyg2, Lztr1, Map3k14, Gckr, Marchf11, Mcm4, Mcm6, Med17, Mettl8, Mical2, Mindy3, Mmp10, Mtmr12, Ncln, Ndufs3,
Nell1, Nfam1, Nfe2l3, Ngrn, Nphs1, Npr2, Nsmce4a, Nsun7, Nt5dc3, Ntf3, Ntng1, Nudt13, Nup37, Nxt2, Odf1, OR1I1, Or4q3, Or51d1, Or52b4, Pabir2, Pabpc5, Pakap, Pcdha5, Pcdhgc3, Pcgf6,
Pdp1, Pds5a, Phip, Pias2, Pkdrej, Pkp2, Plcb4, Plekhg1, Plk5, Popdc2, Pou4f3, Pou5f2, Ppfia2, Ppie, Ppp2r5d, Prc1, Prdm5, Prkcd, Prkg2, Prox1, Ptger3, Ptpn11, Ptpn3, Pygl, Ramp3,
Ranbp6, Rasl10a, Rasl11a, Rcc2, Reep2, Rev1, Rfx6, Rhobtb3, Rims3, Rln1, Rnase12, Rnf169, Rora, Rsl1d1, Sack1g, Safb2, Samd5, Sec24d, Sema5b, Senp2, Septin10, Serpinb6a, Sh3d19, Shc1, Shisa9,
Shisal1, Shprh, Sipa1l3, Slc29a1, Slc39a6, Slc44a2, Slc44a5, Slc4a7, Slc66a2, Slc7a13, Slitrk3, Slitrk6, Smarcd2, Smoc2, Snx15, Snx29, Sorbs1, Sp1, Spaca7, Spag4, Spock3, Spon1, Srek1, St3gal4, Stag3,
Stx5a, Stxbp6, Sult6b1, Syt7, Syt9, Tab2, Taf1a, Tafa4, Tanc1, Tbc1d22a, Tcf7l2, Tcp11l2, Tdo2, Tdp1, Tex101, Tex13b, Thg1l, Tial1, Tiam1, Tlcd4, Tmem239, Tmprss3, Tnc, Tnf, Tnfrsf25,
Tnnt1, Trim11, Trim65, Trit1, Trpc6, Tspan14, Tspan32, Ttc13, Ttc19, Ttll6, Vav3, Vgll2, Vps13c, Vps45, Vwa3b, Wdr43, Wdr64, Wfikkn1, Ybey, Zcchc7, Zdhhc22, Zfp804a, Zfpm2, Zmat4, ZNF566,
ZNF726

Down-regulated or lower (300):
Fgf6, Trmt9b, Ints8, Creb1, Cldn9, Lifr, Nudt16, Erap1, Atg16l2, Igf1, Greb1l, Tlx2, Birc5, Slc16a4, Hax1, Fosl2, Htr6, Pigk, Ptk7, Dhh, Pnpla2, Creb3l3, Edem1, Foxb1, Nr2f2,
Ndufaf2, Tnfrsf12a, Dhx34, Sec24a, Wfs1, B3gnt7, MS4A6A, Lrrc58, Kcnip1, Gtf2a1, Cyb5r1, Sdf2l1, Crhbp, Hmox1, Fosl1, Slc5a1, Pcsk9, Katnal2, Ankrd28, Dlx2, Pctp, Pex5, Plaat1, Cdc42bpb, Bid,
Rnf115, Tbl1x, Cfap68, Slc25a31, Ifit1, Clu, Pag1, C10ORF71, Hacd1, Aldh1l2, Zcchc4, Tshz2, Atg12, Rfc3, ZNF623, Ppp2r2b, Smpdl3a, Pcsk1, Spryd4, Bsdc1, Txn1, Bloc1s1, Rpap1, Fam76b, Gabra6,
Hsd17b10, Ibsp, Uso1, Col7a1, Polh, PIH1D3, Krtcap2, Cd300lg, Ccn4, Col6a1, Chst4, Art3, Ropn1l, Abhd2, Nuak1, Sfrp1, Ccdc83, Cblc, Trarg1, Impg2, Usp16, Rfxank, Ido1, Snx5, Pgd,
Clybl, Mlc1, Mapk12, Zfp346, Lgals12, AW554918, Emilin2, Mdc1, Atg2a, Mmp11, Csk, Cpa4, Capza3, Ufsp1, Hook3, Boc, Btk, Tipin, Cxcl16, Cd80, Psma7, Itgad, Sync, Zcwpw2, Stx17,
Zdhhc2, Hoxd8, Mrps23, Mgarp, Nsmce1, Pid1, Vpreb3, Plpp7, Rhbdf2, Fbln7, Thumpd2, Tex22, Lias, Sdf2, Abcb4, Lair1, Gal, Msh4, Hpcal1, Arpc2, Ttl, Tada2a, Thtpa, Ift74, Dennd3,
Tcp11l1, Kcnk13, Tec, Rad54l, Negr1, Grem2, Ankrd35, Armc8, Dbt, Frg1, Plbd1, Nipbl, Ephx1, Cdk5, Washc1, Zfp618, Niban1, Mcrs1, Fdft1, Ifi204, Meis2, Myo10, Txndc11, Pex11b, Odf2l,
Pdia3, Eda2r, Exosc6, Pik3c2a, S100a10, Fbn2, Lmx1b, Gmfb, Zswim3, Arhgap26, Abcd4, Srbd1, Onecut2, Gng11, Prkci, Ankfn1, Yif1a, Omg, Tmlhe, Ccdc25, Acads, Krt84, Foxd3, Slc7a1, Rpp21,
ADH1C, Adam19, Slc26a8, C17ORF80, Susd3, Drc10, Aox1, Prg3, Os9, Nucb1, Parm1, Sema3a, Sell, Pmepa1, Cripto, Cyp2u1, Lrrc8a, Pfkfb3, Tmem117, Ccnh, Eloc, Crh, Dlk1, Terf1, Alppl2,
Tnpo1, Chek1, Zbtb24, Pou2af3, Plcb3, Adamtsl5, ZNF208, Lmbr1l, Birc2, Etnk2, Bcr, Panx1, Ctss, Hsd17b2, AKR1C3, Utrn, Ccdc54, Ghrl, Insl5, Dnd1, Spag1, Cnr1, Zdhhc19, Gsta3, Tut1,
Cmtm4, Vangl2, Ppcs, Slc33a1, C15ORF57, Zfp42, Aldh1a3, Cox4i2, Snrpd2, Ap3s2, C1ORF85, Snrnp27, Rpn1, Yap1, Msl1, Slc68a1, Map3k11, Anxa4, Avl9, Trhr, Ess2, Pla2g2c, Arhgdig, Rtl5, Rab22a,
Nynrin, Impa2, Nagk, Osgin1, Gimap4, C1galt1, Plaat5, Zfp518a, Kif23, C19ORF60, Gspt2, Ndfip2, Clcc1, Riox2, Gys1, Sst, Kcnv2, Gprin2, Mapre1, Slc35b2, Slc7a5, Dlx1, Zmynd10, Sytl5, Emd

Gene set: lateral part of PcP
